Organism: Mus musculus
Source: miEAA, miRBase Seed family mature

microRNAs (1):
mmu-miR-3071-5p

microRNA set: CUCAUUU
